# BL8524 (CLASP2)

Organism: Homo sapiens
Source: Harmonizome dataset NURSA Protein Complexes
Set type: protein complex
Association: protein-protein complex associations by identification of protein in complex recovered using IP-MS
Measurement: protein complex by immuno-precipitation followed by mass spectrometry

Genes (144):
- ACTG1 (actin gamma 1)
- ACTG2 (actin gamma 2, smooth muscle)
- AHNAK (AHNAK nucleoprotein)
- ANP32A (acidic nuclear phosphoprotein 32 family member A)
- API5 (apoptosis inhibitor 5)
- ARAP2 (ArfGAP with RhoGAP domain, ankyrin repeat and PH domain 2)
- BAG3 (BAG cochaperone 3)
- CAD (carbamoyl-phosphate synthetase 2, aspartate transcarbamylase, and dihydroorotase)
- CCAR2 (cell cycle and apoptosis regulator 2)
- CCT4 (chaperonin containing TCP1 subunit 4)
- CCT8 (chaperonin containing TCP1 subunit 8)
- CEP170 (centrosomal protein 170)
- CKAP5 (cytoskeleton associated protein 5)
- CLASP1 (cytoplasmic linker associated protein 1)
- CLASP2 (cytoplasmic linker associated protein 2)
- CLIP1 (CAP-Gly domain containing linker protein 1)
- CLIP2 (CAP-Gly domain containing linker protein 2)
- CLTC (clathrin heavy chain)
- CLTCL1 (clathrin heavy chain like 1)
- CPAP (centrosome assembly and centriole elongation protein)
- DARS1 (aspartyl-tRNA synthetase 1)
- DDX17 (DEAD-box helicase 17)
- DDX21 (DExD-box helicase 21)
- DES (desmin)
- DLAT (dihydrolipoamide S-acetyltransferase)
- DLST (dihydrolipoamide S-succinyltransferase)
- DSP (desmoplakin)
- EEF1A1 (eukaryotic translation elongation factor 1 alpha 1)
- EEF1A2 (eukaryotic translation elongation factor 1 alpha 2)
- EEF1D (eukaryotic translation elongation factor 1 delta)
- EEF1E1 (eukaryotic translation elongation factor 1 epsilon 1)
- EEF1G (eukaryotic translation elongation factor 1 gamma)
- EIF2AK4 (eukaryotic translation initiation factor 2 alpha kinase 4)
- EPRS1 (glutamyl-prolyl-tRNA synthetase 1)
- FADD (Fas associated via death domain)
- FASN (fatty acid synthase)
- FHL3 (four and a half LIM domains 3)
- FLNA (filamin A)
- FNBP4 (formin binding protein 4)
- GAB1 (GRB2 associated binding protein 1)
- GAPDH (glyceraldehyde-3-phosphate dehydrogenase)
- GCC2 (GRIP and coiled-coil domain containing 2)
- GCN1 (GCN1 activator of EIF2AK4)
- GGCT (gamma-glutamylcyclotransferase)
- GNPDA1 (glucosamine-6-phosphate deaminase 1)
- GTF2I (general transcription factor IIi)
- GTF2IRD2B (GTF2I repeat domain containing 2B)
- HCFC1 (host cell factor C1)
- HDAC2 (histone deacetylase 2)
- HNRNPA1 (heterogeneous nuclear ribonucleoprotein A1)
- HNRNPAB (heterogeneous nuclear ribonucleoprotein A/B)
- HNRNPM (heterogeneous nuclear ribonucleoprotein M)
- HNRNPU (heterogeneous nuclear ribonucleoprotein U)
- HSP90AA1 (heat shock protein 90 alpha family class A member 1)
- HSP90AB1 (heat shock protein 90 alpha family class B member 1)
- HSPA1B (heat shock protein family A (Hsp70) member 1B)
- HSPA1L (heat shock protein family A (Hsp70) member 1 like)
- HSPA2 (heat shock protein family A (Hsp70) member 2)
- HSPA5 (heat shock protein family A (Hsp70) member 5)
- HSPA6 (heat shock protein family A (Hsp70) member 6)
- HSPA8 (heat shock protein family A (Hsp70) member 8)
- HSPB1 (heat shock protein family B (small) member 1)
- IARS1 (isoleucyl-tRNA synthetase 1)
- KIF11 (kinesin family member 11)
- KIF2C (kinesin family member 2C)
- KPNB1 (karyopherin subunit beta 1)
- LARS1 (leucyl-tRNA synthetase 1)
- LDHA (lactate dehydrogenase A)
- LMNA (lamin A/C)
- LUZP1 (leucine zipper protein 1)
- MAD1L1 (mitotic arrest deficient 1 like 1)
- MAPRE2 (microtubule associated protein RP/EB family member 2)
- MARK2 (microtubule affinity regulating kinase 2)
- MARS1 (methionyl-tRNA synthetase 1)
- MATR3 (matrin 3)
- MKI67 (marker of proliferation Ki-67)
- MSANTD2 (Myb/SANT DNA binding domain containing 2)
- MTCL1 (microtubule crosslinking factor 1)
- MTCL2 (microtubule crosslinking factor 2)
- NDRG1 (N-myc downstream regulated 1)
- NONO (non-POU domain containing octamer binding)
- NUCLEOLIN (nucleolin multifunctional protein)
- NUP155 (nucleoporin 155)
- PARP1 (poly(ADP-ribose) polymerase 1)
- PCBP1 (poly(rC) binding protein 1)
- PCNA (proliferating cell nuclear antigen)
- PDCD10 (programmed cell death 10)
- PDZD2 (PDZ domain containing 2)
- PFKP (phosphofructokinase, platelet)
- POLDIP3 (DNA polymerase delta interacting protein 3)
- PRDX1 (peroxiredoxin 1)
- PRDX2 (peroxiredoxin 2)
- PRKDC (protein kinase, DNA-activated, catalytic subunit)
- PRPF8 (pre-mRNA processing factor 8)
- PTBP2 (polypyrimidine tract binding protein 2)
- PTPRC (protein tyrosine phosphatase receptor type C)
- RAB33B (RAB33B, member RAS oncogene family)
- RAD50 (RAD50 double strand break repair protein)
- RARS1 (arginyl-tRNA synthetase 1)
- RBBP7 (RB binding protein 7, chromatin remodeling factor)
- RFC2 (replication factor C subunit 2)
- RFC3 (replication factor C subunit 3)
- RGPD8 (RANBP2 like and GRIP domain containing 8)
- RPA1 (replication protein A1)
- RPL7 (ribosomal protein L7)
- RPL7A (ribosomal protein L7a)
- RPLP0 (ribosomal protein lateral stalk subunit P0)
- RPS3 (ribosomal protein S3)
- RPS8 (ribosomal protein S8)
- RUVBL1 (RuvB like AAA ATPase 1)
- RUVBL2 (RuvB like AAA ATPase 2)
- SEC16A (SEC16 homolog A, endoplasmic reticulum export factor)
- SF3B2 (splicing factor 3b subunit 2)
- SF3B3 (splicing factor 3b subunit 3)
- SF3B4 (splicing factor 3b subunit 4)
- SFPQ (splicing factor proline and glutamine rich)
- SMARCE1 (SWI/SNF related BAF chromatin remodeling complex subunit E1)
- SMC1A (structural maintenance of chromosomes 1A)
- SMC2 (structural maintenance of chromosomes 2)
- SMC3 (structural maintenance of chromosomes 3)
- SNRNP200 (small nuclear ribonucleoprotein U5 subunit 200)
- SNRPD3 (small nuclear ribonucleoprotein D3 polypeptide)
- SNRPE (small nuclear ribonucleoprotein polypeptide E)
- SNRPN (small nuclear ribonucleoprotein polypeptide N)
- SSBP4 (single stranded DNA binding protein 4)
- TCOF1 (treacle ribosome biogenesis factor 1)
- TERF2 (telomeric repeat binding factor 2)
- TJP1 (tight junction protein 1)
- TOP2A (DNA topoisomerase II alpha)
- TP53BP1 (tumor protein p53 binding protein 1)
- TPR (translocated promoter region, nuclear basket protein)
- TRIM21 (tripartite motif containing 21)
- TRIM28 (tripartite motif containing 28)
- TUBA1C (tubulin alpha 1c)
- TUBA3E (tubulin alpha 3e)
- TUBA4A (tubulin alpha 4a)
- TUBB (tubulin beta class I)
- TUBB2A (tubulin beta 2A class IIa)
- TUBB4B (tubulin beta 4B class IVb)
- TUBB6 (tubulin beta 6 class V)
- U2AF2 (U2 small nuclear RNA auxiliary factor 2)
- UBA52 (ubiquitin A-52 residue ribosomal protein fusion product 1)
- VIM (vimentin)
- WRNIP1 (WRN helicase interacting protein 1)
